Organism: Mus musculus
Source: Alliance of Genome Resources curated wild-type expression
Aspect: anatomical structure

Genes expressed here (34):
- Bmp4 (bone morphogenetic protein 4): (TS14, RNA in situ) PMID:1893873; (TS14, RNA in situ) PMID:12361972
- Rax (retina and anterior neural fold homeobox): (TS14, immunohistochemistry) PMID:27151576; (TS14, RNA in situ) PMID:9096350
- Wnt1 (WNT family member 1): (TS14, RNA in situ) PMID:8275860; (TS14, RNA in situ) PMID:12361972
- Foxa1 (forkhead box A1): (TS14, RNA in situ) PMID:8187630
- Crabp2 (cellular retinoic acid binding protein II): (TS14, RNA in situ) PMID:8075432
- Ephb2 (Eph receptor B2): (TS14, RNA in situ) PMID:7947319
- Mtf2 (metal response element binding transcription factor 2): (TS14, RNA in situ) PMID:17266133
- Efna5 (ephrin A5): (TS14, RNA in situ) PMID:8903354
- Dclk1 (doublecortin-like kinase 1): (TS14, immunohistochemistry) PMID:18231966
- Shh (sonic hedgehog signaling molecule): (TS14, RNA in situ) PMID:7916661; (TS14, RNA in situ) PMID:28807898
- Otx1 (orthodenticle homeobox 1): (TS14, RNA in situ) PMID:1353865
- Wnt7b (WNT family member 7B): (TS14, RNA in situ) PMID:8275860
- Epha4 (Eph receptor A4): (TS14, RNA in situ) PMID:9256343
- Foxb1 (forkhead box B1): (TS14, RNA in situ) PMID:9118797
- Wnt3a (WNT family member 3A): (TS14, RNA in situ) PMID:12361972; (TS14, RNA in situ) PMID:10677508
- Fzd5 (frizzled class receptor 5): (TS14, RNA in situ) PMID:18489003
- Dkk1 (dickkopf WNT signaling pathway inhibitor 1): (TS14, RNA in situ) PMID:10559490
- Sp5 (trans-acting transcription factor 5): (TS14, RNA in situ) PMID:11231070
- Olig1 (oligodendrocyte transcription factor 1): (TS14, RNA in situ) PMID:10719888
- Vim (vimentin): (TS14, immunohistochemistry) PMID:18231966
- Sim2 (single-minded family bHLH transcription factor 2): (TS14, RNA in situ) PMID:8661114
- Med1 (mediator complex subunit 1): (TS14, RNA in situ) PMID:12270043
- Tcf7l2 (transcription factor 7 like 2, T cell specific, HMG box): (TS14, RNA in situ) PMID:12361972
- Foxa2 (forkhead box A2): (TS14, immunohistochemistry) PMID:9226455; (TS14, immunohistochemistry) PMID:9493826; 1 more
- Foxd1 (forkhead box D1): (TS14, RNA in situ) PMID:29679559
- Barhl1 (BarH like homeobox 1): (TS14, RNA in situ) PMID:9817915
- Rhbdl3 (rhomboid like 3): (TS14, RNA in situ) PMID:11900977
- Sim1 (single-minded family bHLH transcription factor 1): (TS14, RNA in situ) PMID:8812055
- Wnt3 (WNT family member 3): (TS14, RNA in situ) PMID:1363370
- Cacna1h (calcium channel, voltage-dependent, T type, alpha 1H subunit): (TS14, RNA in situ) PMID:12060068
- Bmp7 (bone morphogenetic protein 7): (TS14, RNA in situ) PMID:9006062
- Fzd10 (frizzled class receptor 10): (TS14, RNA in situ) PMID:17576136
- Pax6 (paired box 6): (TS14, RNA in situ) PMID:11744391; (TS14, RNA in situ) PMID:9232602
- Fgf15 (fibroblast growth factor 15): (TS14, RNA in situ) PMID:9310317; (TS14, RNA in situ) PMID:12361972

Further genes annotated to more specific terms (112):
Abca2, Ace, Alk, Atp1b1, Atxn3, Axl, Bbs9, Bmp5, Bmp6, Bub1, Cacng4, Capn5, Ccdc181, Cdh8, Cdkn1c, Chst15, Col2a1, Crabp1, Crnde, Dag1, Dkk3, Dll4, Dmd, Dmrta2, Dtna,
Efhc1, Emx2, Epha2, Eya1, Eya2, Fgf10, Fgf8, Fgfr2, Fn1, Foxg1, Foxj1, Fut4, Fzd6, Gas1, Gja1, Gpc4, Gpr19, Gpr50, Grik5, Grm7, H1f10, Hnrnpa0, Hs6st1, Id1, Id2,
Id3, Id4, Il11ra2, Kmt2d, Lama1, Lamb1, Lhx2, Lhx3, Lhx4, Lrp10, Lrrtm1, Maf, Mmp17, Mmp9, Necab2, Neo1, Nes, Notch2, Ntrk2, Nxt1, Olig2, Pax2, Pclaf, Pdcd1lg2, Pou4f2,
Ppard, Prdm16, Prrx1, Rbm15, Rnd3, Rnf2, Scube1, Serpinb1b, Sfrp2, Six3, Six6, Slc22a12, Slc22a6, Smad1, Sorcs1, Sox1, Sparc, Spire2, Spred2, Sspo, Stra6, Tbr1, Tbx2, Tbx3, Tead1,
Tgfb2, Tpbg, Tpp1, Trim71, Trps1, Utrn, Vegfa, Wnt11, Wnt16, Wnt2b, Zic2, Zic4

Structure: future diencephalon
Identifier: EMAPA:16514
Parent terms: part of prosencephalon
Child terms with annotated genes: future diencephalon floor plate (1); future diencephalon neural crest (1); future diencephalon roof plate (4); 3rd ventricle (114)
